Organism: Homo sapiens
Source: Rat Genome Database disease ontology annotations
Evidence codes: EXP inferred from experiment; HEP high-throughput expression pattern; IAGP association of genotype and phenotype; IDA direct assay; IEP expression pattern; IGI genetic interaction; ISO sequence orthology

Genes annotated directly (72):
- ADAR (adenosine deaminase RNA specific): treatment, IAGP PMID:24351124
- APOA1 (apolipoprotein A1): IEP PMID:21726101; IEP PMID:25115832; IEP PMID:27015844
- APOE (apolipoprotein E): susceptibility, IAGP PMID:20961200
- BIRC3 (baculoviral IAP repeat containing 3): ameliorates, ISO PMID:25902529
- C2 (complement C2): susceptibility, ISO PMID:22610944
- CCL2 (C-C motif chemokine ligand 2): IEP PMID:26281331
- CCL4L2 (C-C motif chemokine ligand 4 like 2): HEP PMID:25808668
- CCL5 (C-C motif chemokine ligand 5): severity, IEP PMID:17711627
- CCN2 (cellular communication network factor 2): EXP from CTD PMID:17657819
- CD163 (CD163 molecule): IEP PMID:26339412
- CD1D (CD1d molecule): IEP PMID:29643189
- CD274 (CD274 molecule): IEP PMID:26266813 | treatment, ISO PMID:20460044
- CEMIP2 (cell migration inducing hyaluronidase 2): susceptibility, IAGP PMID:22610944
- CTLA4 (cytotoxic T-lymphocyte associated protein 4): susceptibility, IAGP PMID:16489681
- CXCL10 (C-X-C motif chemokine ligand 10): IEP PMID:18234638 | treatment, IEP PMID:30660173
- CXCL8 (C-X-C motif chemokine ligand 8): IEP PMID:23890815 | severity, IEP PMID:26265888
- EIF2AK3 (eukaryotic translation initiation factor 2 alpha kinase 3): IEP PMID:26234401
- FOXP3 (forkhead box P3): IEP PMID:18673437; IEP PMID:21489307
- GPT (glutamic--pyruvic transaminase): disease progression, IEP PMID:28007350 | treatment, IEP PMID:29279233
- HLA-C (major histocompatibility complex, class I, C): EXP from CTD PMID:24162738
- HLA-DPA1 (major histocompatibility complex, class II, DP alpha 1): EXP from CTD PMID:19349983; IEP PMID:30267609 | disease progression, IAGP PMID:28275747 | susceptibility, IAGP PMID:30267609 | treatment, IAGP PMID:29300980
- HLA-DPB1 (major histocompatibility complex, class II, DP beta 1): EXP from CTD PMID:19349983 | severity, IAGP PMID:21274863 | susceptibility, IAGP PMID:19349983; IAGP PMID:21310144; IAGP PMID:22737229; 4 more | treatment, IAGP PMID:25109699
- HLA-DQA1 (major histocompatibility complex, class II, DQ alpha 1): disease progression, IAGP PMID:16883532 | susceptibility, IAGP PMID:14562382; IAGP PMID:22807686; IAGP PMID:30168489 | treatment, IAGP PMID:15237447; IAGP PMID:27386643
- HLA-DQB1 (major histocompatibility complex, class II, DQ beta 1): IAGP PMID:16893387; IAGP PMID:29287219 | treatment, IAGP PMID:16237774
- HLA-DRB1 (major histocompatibility complex, class II, DR beta 1): disease progression, IAGP PMID:16883532 | susceptibility, IAGP PMID:16094724; IAGP PMID:16237774
- HP (haptoglobin): EXP from CTD PMID:16597321
- IDO1 (indoleamine 2,3-dioxygenase 1): IEP PMID:28465467
- IFNA2 (interferon alpha 2): EXP from CTD PMID:12802750 | susceptibility, IAGP PMID:22610944
- IFNG (interferon gamma): IEP PMID:26684441; IEP PMID:28465467
- IFNL1 (interferon lambda 1): IEP PMID:21957142
- IFNL4 (interferon lambda 4 (gene/pseudogene)): disease progression, IAGP PMID:28732143 | severity, IAGP PMID:25740255
- IL12A (interleukin 12A): IEP PMID:26062743
- IL12B (interleukin 12B): susceptibility, IAGP PMID:25469587
- IL18 (interleukin 18): disease progression, IAGP PMID:27470888
- IL2 (interleukin 2): susceptibility, IAGP PMID:19105930
- IL21 (interleukin 21): exacerbates, IEP PMID:25243706; IEP PMID:28500636 | susceptibility, IAGP PMID:23354321 | treatment, IAGP PMID:29879024; IEP PMID:26840345; ISO PMID:30260401; 2 more
- IL32 (interleukin 32): exacerbates, IEP PMID:22687868
- IL33 (interleukin 33): severity, IEP PMID:27180842 | treatment, ISO PMID:25714983
- IL33R (interleukin 33 receptor): IEP PMID:28381383 | severity, IEP PMID:27180842
- IL4 (interleukin 4): disease progression, IAGP PMID:26281177 | treatment, IEP PMID:21331994
- ITIH4 (inter-alpha-trypsin inhibitor heavy chain 4): IEP PMID:24836184
- JAK1 (Janus kinase 1): disease progression, IAGP PMID:22901011
- KEAP1 (kelch like ECH associated protein 1): IEP PMID:22459801
- KIR3DS1 (killer cell immunoglobulin like receptor, three Ig domains and short cytoplasmic tail 1): ameliorates, IAGP PMID:29330418 | disease progression, IAGP PMID:18074414 | severity, IGI PMID:29032460 | treatment, IAGP PMID:29075265; IAGP PMID:29947340
- KLRC1 (killer cell lectin like receptor C1): severity, IEP PMID:28328926
- KLRK1 (killer cell lectin like receptor K1): susceptibility, IAGP PMID:20648603
- KRT18 (keratin 18): disease progression, IEP PMID:20334631 | severity, IEP PMID:28579343
- LEPR (leptin receptor): IEP PMID:17060687
- MBL2 (mannose binding lectin 2): severity, IAGP PMID:27824315
- MIR146A (microRNA 146a): IEP PMID:23698745
- MIR155 (microRNA 155): IEP PMID:30735455
- MIR885 (microRNA 885): EXP from CTD PMID:27738331
- MPL (MPL proto-oncogene, thrombopoietin receptor): HEP PMID:28871230
- NCR1 (natural cytotoxicity triggering receptor 1): IEP PMID:29625837 | disease progression, IEP PMID:26291078 | severity, IEP PMID:28328926
- NFKBIA (NFKB inhibitor alpha): disease progression, IAGP PMID:29093318
- PDCD1 (programmed cell death 1): IAGP PMID:20700634; IEP PMID:22634051; IEP PMID:28983583 | disease progression, IAGP PMID:30016557
- PPP1R15A (protein phosphatase 1 regulatory subunit 15A): IEP PMID:26234401
- PRDM1 (PR/SET domain 1): disease progression, IEP PMID:31100710
- STAT2 (signal transducer and activator of transcription 2): IEP PMID:30842274
- STAT4 (signal transducer and activator of transcription 4): susceptibility, IAGP PMID:25829184
- STING1 (stimulator of interferon response cGAMP interactor 1): susceptibility, IDA PMID:30593207
- TAP1 (transporter 1, ATP binding cassette subfamily B member): IEP PMID:21843574
- TERT (telomerase reverse transcriptase): susceptibility, IAGP PMID:29507683
- TGFB1 (transforming growth factor beta 1): IAGP PMID:28700046
- TLR2 (toll like receptor 2): IEP PMID:28414577 | disease progression, IEP PMID:25337250 | treatment, IEP PMID:25771704
- TLR3 (toll like receptor 3): susceptibility, IAGP PMID:23076446; IAGP PMID:26024592
- TLR4 (toll like receptor 4): IEP PMID:28414577
- TLR9 (toll like receptor 9): IEP PMID:18215354; IEP PMID:24622882; IEP PMID:27126946 | severity, IAGP PMID:30453064; IEP PMID:19513613
- TNFAIP3 (TNF alpha induced protein 3): susceptibility, IAGP PMID:28784141
- TNFSF13B (TNF superfamily member 13b): treatment, IEP PMID:30660173
- UBE2L3 (ubiquitin conjugating enzyme E2 L3): EXP from CTD PMID:24162738
- ZFHX3 (zinc finger homeobox 3): IEP PMID:20534899

Shown not to apply (3):
- TGFB1 : no association, IAGP PMID:28700046
- HLA-DQB1 : no association, IAGP PMID:28267888
- PDCD1 : no association, IAGP PMID:25736598

Disease: Chronic Hepatitis B
INFLAMMATION of the LIVER in humans caused by HEPATITIS B VIRUS lasting six months or more. It is primarily transmitted by parenteral exposure, such as transfusion of contaminated blood or blood products, but can also be transmitted via sexual or intimate personal contact.
Identifier: DOID:9008163
Parent terms: is a hepatitis B; is a Chronic Hepatitis
